microRNA set: regulation of tolerance induction (GO:0002643)
Species: Rattus norvegicus
Database: miEAA, GO Annotations indirect mature

microRNAs (1):
- rno-miR-141-3p
